Compounds and their targets, DGIdb
Organism: Homo sapiens
Each line gives the genes, then the name.

TLR7 (inhibitor; ChEMBL); TLR9 (inhibitor; ChEMBL) -> HYDROXYCHLOROQUINE SULFATE
TLR7 (inhibitor; GuideToPharmacology) -> COMPOUND 10A [PMID: 31283223]
TLR8 (TTD, TdgClinicalTrial) -> VTX-1463
TLR8 (agonist, immunotherapy; ChEMBL, ClearityFoundationClinicalTrial, GuideToPharmacology, TTD, TdgClinicalTrial) -> MOTOLIMOD
TLR8 (agonist; ChEMBL, DTC, GuideToPharmacology); TLR7 (agonist; ChEMBL, DTC, GuideToPharmacology) -> RESIQUIMOD
TLR8 (agonist; ChEMBL, GuideToPharmacology) -> SELGANTOLIMOD
TLR8 (agonist; DTC, GuideToPharmacology) -> 3M-002
TLR8 (agonist; GuideToPharmacology) -> COMPOUND 12P [LARSON ET AL., 2017]
TLR8 (inhibitor; ChEMBL); TLR7 (inhibitor; ChEMBL, GuideToPharmacology) -> ENPATORAN
TLR8 (inhibitor; GuideToPharmacology) -> COMPOUND 15 [PMID: 35450354]
TLR8 (inhibitor; GuideToPharmacology) -> CU-CPT8M
TLR9 (TTD) -> TLR-DIRECTED CATIONIC LIPID-DNA COMPLEX JVRS-100
TLR9 (TTD) -> IMO-2055
TLR9 (TTD) -> GNKG-168
TLR9 (TTD) -> CpG-10101
TLR9 (TTD) -> CAVROTOLIMOD
TLR9 (TTD) -> IMO-2134
TLR9 (TTD) -> Tolamba
TLR9 (TTD) -> CPG OLIGODEOXYNUCLEOTIDE TLR9 AGONIST DV281
TLR9 (TTD) -> TLR9 AGONIST SD-101
TLR9 (TTD) -> MGN-1706
TLR9 (TTD) -> BL-7040
TLR9 (TTD) -> VIDUTOLIMOD
TLR9 (TTD) -> LITENIMOD
TLR9 (TTD) -> SAR-21609
TLR9 (TTD) -> N-8295
TLR9 (TTD) -> CYT003
TLR9 (TTD); NOD2 (TTD) -> MICROPARTICLE MDP/BACTERIAL DNA-CONTAINING MIS416
TLR9 (TTD); TLR2 (TTD); TLR4 (TTD) -> TLR AGONIST CADI-05
TLR9 (TTD, TdgClinicalTrial) -> AZD1419
TLR9 (TdgClinicalTrial) -> COBITOLIMOD SODIUM
TLR9 (TdgClinicalTrial) -> CPG 10101
TLR9 (TdgClinicalTrial) -> ISS-1018
TLR9 (agonist; ChEMBL) -> EMD-1201081
TLR9 (agonist; ChEMBL) -> TILSOTOLIMOD
TLR9 (agonist; ChEMBL) -> COBITOLIMOD
TLR9 (agonist; ChEMBL) -> 1018 ISS
TLR9 (agonist; ChEMBL, TALC, TdgClinicalTrial) -> AGATOLIMOD SODIUM
TLR9 (agonist; ChEMBL, TTD) -> TILSOTOLIMOD SODIUM
TLR9 (agonist; ChEMBL, TTD, TdgClinicalTrial) -> LEFITOLIMOD
